Organism: Homo sapiens
Source: KEA3, PhosD.All library
Content: substrates predicted by PhosD

Predicted substrates (345):
HCLS1, MAP3K10, JAK2, KSR2, SRSF1, YWHAG, SNRPA, RAD23B, EPS15, CRKL, SUMO4, PAK6, FGFR3, PDPK1, PRKAA2, PRKCZ, U2AF2, NEK1, ZGPAT, KDR, PTK2B, PLK1, TEK, RHOA, MEX3D,
WWOX, LYN, CCAR1, CDK17, PIK3CA, TBK1, CHP1, SAFB, YWHAH, PRDX1, STK4, CAMKK2, MAPK1, SH2D1A, RBM7, GRK5, RPS3, MAP4K2, PACSIN3, STK33, SUMO3, RBMY1F, SYK, RIPK2, IKBKE,
PCBP2, RPS6KA3, DYRK1B, BIN1, DYRK3, MEX3B, MAP3K11, SREK1, BCAR1, CSF1R, HNRNPA1, MAPK7, TJP1, KSR1, MAPKAPK5, PAK1, KHDRBS1, SRSF7, WNK1, REPS2, MERTK, EPHA2, ADH1B, PABPC1, MARK4,
QKI, OSTF1, ITK, RBM4, PIK3R4, MYLK, CIRBP, TTN, RAB2A, NOXA1, ITSN2, STAT5A, TGFBR1, MAPK10, RPS6KB1, BLK, CILK1, PAK2, FYN, SORBS3, HNRNPD, TPPP, MAP3K7, HNRNPH1, PDIA2,
SORBS2, HNRNPK, SRSF6, FLT1, TYRO3, UBASH3B, MAP3K3, SYNCRIP, BMX, MATR3, UBASH3A, DYRK1A, CAMK4, SVIL, ACTN4, RAB5A, CBL, GRB10, CHUK, RPS6KA1, STK11, NTRK1, DAPK1, RBMY1A1, GSK3B,
SH3PXD2A, LCK, SH2D3C, PRKN, NEK2, ABL2, MARK1, MAST3, PLK3, MAP3K14, RET, YWHAE, ARHGAP9, MAP2K2, FGFR2, LATS2, EIF4B, CDK16, HLCS, CAMK2D, NEK6, SHANK2, MST1R, FGFR1, ANKHD1,
KHDRBS2, RCN2, GSTA1, SIK2, SUMO1, STAC, SAMSN1, PTK2, RPS6KA5, EIF3B, MEX3C, GSK3A, CD2AP, SRSF2, FLT4, UBL4A, CAMK2B, ELAVL1, GRB2, NLK, CSNK1E, SRC, PKM, SRSF3, HNRNPC,
PRKCG, PRKG1, KIT, CASS4, S100A6, GAPDH, STAT5B, PRKCD, ASAP1, AKT1, MARK2, ARAF, RAP1B, EPHA1, NCK2, MAST2, MAPKAPK2, HNRNPL, CDK11B, ROS1, MAP2K4, PRKD1, CSK, CHEK2, ZFP36L2,
RALY, CBLB, FGFR4, CDK2, YWHAZ, MAPK3, GRAP2, KRAS, MAP2K1, KHDRBS3, PRKD2, EPHB4, YWHAQ, MAP3K5, PAK4, GAS7, SGK1, TSSK2, CAPN2, BRAF, AKT3, LRRK1, EPHB3, BLVRA, SH3BP4,
HNRNPA2B1, ASAP2, INSR, TP53BP2, MET, STK39, MBNL1, PRKG2, SFPQ, CDK18, TNK2, CAMK1, TLK1, RIN1, PLCB1, STK25, RYK, HNRNPA0, PRMT2, EPHA5, MAPK8, TNIK, REM1, RBM41, INPP5D,
MAP3K1, PPP1R10, RBM10, LRRK2, SRSF4, GRB7, MAP3K2, DHRS2, RBM5, SFN, MKNK1, MAPK13, PRDX6, AURKA, AURKB, SHC1, RAD23A, PRDX4, RBM42, VAV1, FER, NTRK2, EPHA8, TRA2B, SRPK1,
RAF1, PAK5, CSNK2A1, CLIC5, RPS6KA2, CHEK1, RBMX, TXN, YWHAB, STAT3, ARF6, CAMKK1, PCBP1, PRKCQ, ERBB2, SGSM3, ABL1, PRKCI, CDK14, ABI1, HCK, FGR, PRKCE, ERBB4, ALK,
MAPK12, SF1, IGF1R, PTBP1, PRKD3, RBFOX2, HNRNPA3, DSTYK, BAIAP2, UBD, MAPKAPK3, PDGFRA, GSTP1, CDK9, ISG15, MAPK14, BTK, CSNK1A1, MKNK2, SH3KBP1, IKBKB, CDK4, RIN3, CTTN, DCLK2,
PRKAA1, LTK, SHANK3, RIPK3, BRSK1, TIAL1, TAOK2, EGFR, RPS6KA4, JAK3, SUMO2, PIK3CG, NTRK3, HIPK1, MARK3, SRGAP2, PLCG1, EEF1G, RIN2, NEDD8

Kinase: SCYL2 (SCY1 like pseudokinase 2)
